Organism: Caenorhabditis elegans
Source: WormEnrichr library GO Molecular Function AutoRIF Predicted zscore
Set type: genes predicted for the term from their co-expression with genes already linked to it

Genes (200):
aakg-1, aat-3, AC8.10, AC8.3, aex-3, akap-1, ama-1, apa-2, attf-3, B0198.3, B0511.12, bltp-2, bug-1, C24A8.6, C36B1.9, cam-1, camt-1, cbp-1, cdh-1, cdh-4, cfi-1, chd-7, che-3, cls-3, cmtr-1,
cst-2, daf-1, daf-19, daf-2, daf-3, daf-4, daf-5, daf-8, dgk-1, dgk-4, dip-2, dnbp-1, dpy-21, dys-1, egl-10, egl-19, egl-2, egl-27, egl-8, epg-5, F28C1.3, F39C12.1, F46H5.4, F54B3.1, F59E12.6,
fhip-1, fln-2, fmil-1, fnip-2, frm-7, frpr-19, gap-1, gbb-1, gck-4, gei-8, gfrl-1, hda-4, hecd-1, hgap-2, hpo-11, htt-1, jac-1, K05F1.6, K09F5.6, K10C3.4, larp-1, let-363, let-526, let-711, let-765,
lin-13, lin-14, lin-17, lin-59, lrk-1, lrp-2, lst-6, M02E1.1, magi-1, mca-3, mig-38, miz-1, mnk-1, mpz-1, mrck-1, mtm-3, mtm-5, myrf-2, nca-2, ncam-1, nhl-2, nhr-119, nlr-1, nrx-1, nsy-1,
olrn-1, osm-1, pac-1, par-1, pezo-1, phkb-1, piki-1, pis-1, plc-1, pld-1, plx-1, plx-2, pqn-15, pqn-41, pqn-65, pqn-87, pry-1, ptp-3, qui-1, R04E5.8, rabx-5, rbc-1, rbc-2, reps-1, rhgf-3,
rig-1, rig-4, rin-1, rpi-2, rpm-1, sam-10, sax-2, sax-7, sdc-3, sea-2, sel-2, set-16, slo-1, sma-1, sma-9, snf-6, snx-13, sor-1, spc-1, ssl-1, sup-37, syd-1, syg-1, sym-4, T04C9.1,
T24B8.7, T28B11.1, tbc-14, ten-1, tftc-1, toe-4, tol-1, tpa-1, tra-2, trpp-9, trr-1, tub-2, twk-2, ubr-4, unc-10, unc-103, unc-13, unc-14, unc-16, unc-2, unc-26, unc-31, unc-33, unc-34, unc-40,
unc-44, unc-53, unc-70, unc-73, unc-79, vab-1, vab-10, vab-15, vps-11, vps-50, wdfy-3, wnk-1, Y32H12A.8, Y39G10AR.11, Y43F8C.3, Y50D7A.8, Y54G2A.26, Y64G10A.7, Y71G10AR.4, Y75B8A.13, Y75B8A.19, Y79H2A.3, zfh-2, zfp-1, zoo-1

Gene list: DNA polymerase binding (GO:0070182)
